Transcription factor: IRF2 (interferon regulatory factor 2)
Organism: Homo sapiens
Source: UniBind robust binding sites (part 1 of 3)
Method: ChIP-seq peaks with a well-placed motif match, within 1000 bases of a transcription start site; from most of the collection's experiments

Genes with a site, most supported first (7691):
ISG15, AL645608.1, RNU5E-1, AL021155.5, RNU5E-4P, TNFRSF1B, MIR7846, TMCO4, PIGV, IFI6, MOB3C, OMA1, AL035411.3, ENSG00000237352, JAK1, ENSG00000288804, USP33, GBP3, LOC105378842, PSMA5, GNAI3, ENSG00000290117, STRIP1, LOC105378895, MOV10,
ENSG00000233730, APH1A, C1orf54, HAX1, ADAR, MIR4258, ENSG00000287839, USF1, ENSG00000234142, MPC2, DCAF6, Z99758.1, PRRC2C, RNASEL, ENSG00000290125, ELK4, DUSP10, MIA3, ARID4B, GGPS1, TBCE, ENSG00000227962, KMO, ZBTB18, ENSG00000289055,
TASOR2, GDI2, AL596094.1, IL15RA, ACBD5, AL160291.1, AL133551.1, GHITM, LIPA, IFIT2, IFIT3, IFIT1, IFIT5, PCGF5, SORBS1, CWF19L1, ENSG00000289972, ACSL5, CASP7, NSMCE4A, SLC25A22, TRIM21, ENSG00000291144, HBD, TRIM34,
COPB1, MIR6073, FANCF, METTL15, RCN1, TRIM44, MDK, FNBP4, UBE2L6, FAM111A, FAM111A-DT, LOC100422399, TMEM179B, AP001160.3, WDR74, PLAAT4, RPS16P6, BATF2, POLA2, ENSG00000285816, AP000944.6, NDUFC2, NDUFC2-KCTD14, PANX1, RNU6-952P,
RBM7, C11orf71, ENSG00000255663, TAPBPL, CD27-AS1, CLEC2B, MAGOHB, AC092112.1, STAT2, PLXNC1, AC073655.3, TMPO, TMPO-AS1, DRAM1, SH2B3, OAS3, WSB2, OASL2P, POMP, ENSG00000289569, EPSTI1, PHF11, MIR623, PSME1, BAZ1A-AS1,
PSMA3, TMEM229B, LINC02328, DGLUCY, VPS13C, ENSG00000259251, PRMT2IP, WHAMM, ISG20, SOCS1, LCMT1, LCMT1-AS1, XPO6, MIR762HG, MIR4519, NLRC5, PSMB10, PIEZO1, ENSG00000262810, XAF1, KSR1, AC015911.2, CDK12, DHX58, IFI35,
ENSG00000279602, TRIM25, AC015912.3, GNA13, MFSD11, CYTH1, HEXD, TGIF1, ZBTB14, KDSR, KDSR-DT, CNDP2, NFIC, SHFL, ZNF136, BST2, BISPR, IL12RB1, U2AF1L4, ENSG00000188223, PSENEN, ENSG00000267120, ZNF224, PRKD2, FLT3LG,
ENSG00000273189, ZNF524, FIZ1, ZNF583, RSAD2, CMPK2, FLJ33534, CIMIP5, EIF2AK2, BCL11A, ENSG00000288986, TSGA10, LIPT1, ENSG00000273155, ANAPC1, POLR1B, CCNT2, ENSG00000224043, RBM43, NMI, NR4A2, IFIH1, GCA, FKBP7, ZC3H15,
STAT1, CASP8, FASTKD2, MDH1B, SMARCAL1, ENSG00000235042, DNPEP, DNPEP-AS1, SP110, ENSG00000279964, RBCK1, LINC00652, LCDR, ZNFX1, ZFAS1, SNORD12C, ENSG00000277830, LOC105372738, ENSG00000237945, ENSG00000249209, RCAN1, SETD4, MX1, C2CD2, AGPAT3,
USP18, ENSG00000227201, OSM, Y_RNA, APOL6, APOL3, APOL2, APOL1, RPL7P52, ZC3H7B, AL121672.1, KCNH8, ZNF852, CCRL2, CCR5AS, UBA7, ATXN7, SCAANT1, FOXP1, ENSG00000270562, NSUN3, DHFR2, ZBTB11, ZBTB11-AS1, PARP9,
DTX3L, PARP14, SLC12A8, ENSG00000229048, NUDT16, NUDT16-DT, XRN1, ATR, PLSCR1, GNB4, RPL29P34, RTP4, STIM2, ATP8A1, ATP10D, ENSG00000286294, RUFY3, ANKRD17, ANKRD17-DT, SDAD1, SCARB2, FAM47E, MRPL1, AFF1, HERC6,
UBE2D3, ENSG00000246560, CAMK2D, SYNPO2, ARLN, AC093916.1, IL15, OTUD4, LSM6, DDX60, DDX60L, NEK1, IRF2, IRF2-DT, AC099343.4, TLR3, ENSG00000248693, ADAMTS6, ERAP1, ERAP2, LNPEP, AC009126.1, ENSG00000197536, ENSG00000283782, LOC102546299,
ENSG00000253445, AL357054.4, RIPK1, ENSG00000272277, PSMG4, NEDD9, PHACTR1, CMAHP, BTN3A1, BTN3A3, CMTR1, SLC17A5, PNRC1, PNRC1-DT, ASCC3, ENSG00000260000, PRDM1, DDO, TBC1D32, AKAP7, SLC18B1, ZDHHC14, AL117344.2, EZR, EZR-AS1,
PSMB1, AP5Z1, NOD1, BLVRA, GTF2I, SAMD9, SAMD9L, TRIM56, RPL18P4, TMEM140, ZC3HAV1, PARP12, ENSG00000286171, AC073140.2, RNY4, ENSG00000231397, GIMAP2, ENSG00000214106, AC011586.1, POLR3D, RHOBTB2-AS1, AC100861.2, KIF13B, ENSG00000276673, AC009686.1,
LRRCC1, NBN, EFR3A, PARP10, CD274, RIGI, DNAJA1, APTX, TDRD7, AL512590.3, STX17, ENSG00000255145, ERP44, INVS, RNF20, PGAP4, HSDL2, AL445645.1, TCEANC, WDR45, ENSG00000288053, DIAPH2-AS1, RBM41, PABIR3, FMR1,
FMR1-AS1, ENSG00000274086, C1orf159, TNFRSF14, ENSG00000238164, ACOT7, RERE, RCC2, ENSG00000290096, PNRC2, SRRM1, ARID1A, ENSG00000290006, SNHG12, SNORA16A, ZMYM1, ITGB3BP, EFCAB7, IFI44, NRAS, RNVU1-31, RNVU1-7, RFX5, RFX5-AS1, PSMB4,
ENSG00000203761, GON4L, TMEM79, SMG5, MRPL24, UFC1, AL592295.4, AL592295.5, AL022100.2, BLZF1, NME7, KIAA0040, ENSG00000289432, CEP350, AL353708.1, NIBAN1, PPP1R12B, IRF6, ENSG00000289700, SMYD2, TMEM63A, ZNF669, PRKCQ, PRKCQ-AS1, UPF2,
LINC02643, CUL2, ZNF33B, LOC105378268, ZNF485, CAP1P2, CSTF2T, ATAD1, CFL1P1, MIR146B, GSTO1, WDR11, WDR11-DT, ECHS1, AL360181.4, TRIM66, RPL27A, Metazoa_SRP, ENSG00000254554, PSMA1, PRRG4, LMO2, CAPRIN1, NUP160, CLP1,
CTNND1, TUT1, ENSG00000255508, LINC02724, EFEMP2, ACY3, ENSG00000260877, ANKRD42, ANKRD42-DT, ME3, CASP4, C11orf65, ENSG00000254621, AKAP3, NDUFA9, ENSG00000255639, ETV6, AC008115.1, APOLD1, TM7SF3, PPFIBP1, RPAP3, ENSG00000257433, CCNT1, RHEBL1,
CERS5, ENSG00000257159, TBK1, AC135279.4, NR2C1, NEDD1, ALDH1L2, WASHC4, PWP1, ENSG00000256262, OAS1, CAMKK2, LOC124903037, SETD1B, LINC01089, ENSG00000256128, SKA3, MRPL57, N4BP2L2, DGKH, ITM2B, FNDC3A, AL161421.1, PCDH9, LMO7,
STK24, ENSG00000224418, ENSG00000280734, PARP2, AL355075.4, RPPH1, RNF31, PSME2, ENSG00000259529, SRP54, ENSG00000258704, PNN, MAX-AS1, ADAM21, SYNJ2BP, SYNJ2BP-COX16, ENSG00000258668, CEP128, DYNC1H1, MOK, RCOR1, MIR203A, MIR203B, EMC7, PGBD4,
TMEM87A, GANC, GOLM2, ENSG00000289277, ENSG00000259467, RNU5B-1, AAGAB, IQCH, STOML1, PML, HMG20A, PEAK1, PSMA4, ZSCAN2, ENSG00000291212, MEF2A, SPATA41, LINC00921, ENSG00000290183, MGRN1, METTL9, UBFD1, EARS2, ENSG00000262587, LCMT1P1,
DCTPP1, LONP2, LOC100420066, ZNF19, IST1, ZFHX3-AS1, LINC01572, USP10, CTNS, SHPK, ENSG00000262304, ANKFY1, EIF5A, WRAP53, TP53, FLCN, ENSG00000264187, SUPT6H, SDF2, PIPOX, ENSG00000277511, SLFN12, ENSG00000275613, ATP6V0A1, CNTD1,
COA3, TMEM101, CALCOCO2, AC015813.1, LPO, LGALS3BP, CBX4, RNF213, L3MBTL4, MIR320C1, RNF138, CTIF, ME2, TCF4, WDR7, TXNL1, PMAIP1, AC007948.1, AC040896.1, CCL25, DNMT1, IL27RA, AC022098.2, COLGALT1, ENSG00000064489,
RFXANK, ENSG00000213999, BORCS8, ZNF566, ZNF566-AS1, SNRNP70, VRK3, ZNF473, ZNF582, ZNF582-DT, SLC27A5, AC012313.9, RDH14, LAPTM4A, ENSG00000223734, TP53I3, SELENOI, ADGRF3, TTC27, RASGRP3, CHAC2, RTN4, SMANTIS, DYSF, STAMBP,
MOB1A, MRPL53, ENSG00000231822, ZC3H6, CHCHD5, PTPN4, UBXN4, ORC4, MBD5, LY75, LY75-CD302, CIRSR, SCRN3, WDR75, ENSG00000288866, PMS1, ORMDL1, AC005540.1, LINC01825, TUBA4A, RHBDD1, ENSG00000290086, AGFG1, MIR5703, SP140L,
SP100, ITPA, ENSG00000289494, PCNA, BCL2L1, ABALON, ASXL1, AL035420.1, NORAD, STX16, LSM14B, ENSG00000289236, OGFR, ENSG00000244676, C21orf91, ENSG00000288711, ENSG00000288593, XKR3, AC007731.3, CABIN1, TOMM22, ENSG00000228274, GTPBP1, APOBEC3C, ENSG00000284554,
TNRC6B, IL17RC, ENSG00000288550, THRB, OXSR1, ZNF619, C3orf86P, ZNF502, KIF9, KLHL18, SHISA5, ARIH2, ARIH2OS, PARP3, SELENOK, ENSG00000289063, LINC00877, GOLGB1, ENSG00000288868, DNAJC13, CEP70, ENSG00000240666, CCNL1, LINC02068, ST6GAL1,
XXYLT1-AS2, RN7SL36P, TFRC, SLBP, POLN, HAUS3, ENSG00000290263, ACOX3, TRMT44, PI4K2B, AL136537.1, TMEM33, ENSG00000249771, SRD5A3-AS1, UBA6, UBA6-DT, G3BP2, USO1, SEC31A, NFKB1, AF213884.3, LOC101927259, CTSO, LRP2BP, SLC12A7,
AC010445.1, ENSG00000251131, ANXA2R-AS1, AC008808.2, MAP3K1, GPBP1, TRIM23, TRAPPC13, SHLD3, ATG10, MEF2C, MEF2C-AS1, C5orf15, NR3C1, EBF1, PWWP2A, MAT2B, RARS1, CNOT6, SLC35B3, ENSG00000285219, TFAP2A, SMIM13, HIVEP1, E2F3,
ENSG00000289981, C6orf62, RIPOR2, AL133268.3, HFE, H3C6, H1-3, BTN3A2, ENSG00000290055, ZNF204P, ZNF184, AL021918.5, H4C13, H3C11, ZSCAN31, ENSG00000204709, AL645939.4, AL645939.5, HLA-H, ENSG00000230521, ENSG00000227262, HLA-K, TRIM26, HCG27, AL662844.4,
HLA-C, ENSG00000288813, MICA, ENSG00000288587, MICB, MICB-DT, ABHD16A, TAP2, ENSG00000250264, PSMB8-AS1, PSMB8, PSMB9, TAP1, TAPBP, ENSG00000224666, ETV7, CCND3, TAF8, LINC02542, POU3F2, SNX3, ENSG00000286562, ENSG00000288551, Z97205.1, TMEM106B,
MACC1, GIRGL, TOMM7, ENSG00000286703, CPVL, ZNRF2, INHBA, PSMA2, MRPL32, ENSG00000256646, PURB, AC004854.2, HIP1, YWHAG, ZSCAN25, NAPEPLD, NAMPT, ENSG00000004866, ENSG00000273571, ENSG00000273596, ENSG00000276100, ING3, IRF5, LINC-PINT, CHCHD3,
UBN2, SSBP1, WEE2-AS1, NUB1, NCAPG2, XPO7, PDLIM2, NKX3-1, PPP2R2A, ASH2L, FNTA, LINC03018, TRAM1, RDH10, RPL7, IL7, ENSG00000285744, MRPS28, OTUD6B, OTUD6B-AS1, CPQ, LINC03084, ZFPM2, ENSG00000253819, ENSG00000291308,
GSDMD, LOC100310756, CPSF1, AC233992.3, NFIB, ENSG00000291185, GALT, ENSG00000258728, CREB3, TLN1, MIR6853, PIP5K1B, TLE4, TRIM14, NIPSNAP3A, TMEM38B, ZNF79, GRIPAP1, AMER1, AL356317.2, HDX, ENSG00000101883, NKAPP1, C1GALT1C1, MTND2P28,
MTND1P23, PLEKHN1, HES4, AGRN, SDF4, B3GALT6, UBE2J2, ACAP3, PUSL1, INTS11, CPTP, DVL1, AURKAIP1, MRPL20, ATAD3B, ATAD3A, SSU72, SSU72-AS1, CDK11B, FO704657.1, CDK11A, ENSG00000227775, NADK, GNB1, GNB1-DT,
AL590822.1, MORN1, RER1, PANK4, ENSG00000289610, TTC34, TPRG1L, AL513320.1, WRAP73, GFOD3P, SMIM1, Z98259.2, KCNAB2, NPHP4, ENSG00000226944, CAMTA1, ENSG00000237436, Z98884.1, ENO1, ENO1-AS1, H6PD, LINC02606, SLC25A33, PIK3CD-AS2, PIK3CD,
CTNNBIP1, UBE4B, AL354956.1, DFFA, PEX14, TARDBP, EXOSC10, ENSG00000230337, ENSG00000253086, MTOR, UBIAD1, FBXO6, MAD2L2, MTHFR, KIAA2013, MIIP, DHRS3, ENSG00000288927, AADACL3, KAZN, TMEM51-AS2, EFHD2, LOC124903852, DDI2, PLEKHM2,
ENSG00000224321, ZBTB17, ENSG00000291077, SZRD1, RNU1-1, AL137802.2, ENSG00000285853, RNU1-2, BX284668.6, ENSG00000290122, SDHB, ALDH4A1, UBR4, EMC1-AS1, MRTO4, EMC1, CAPZB, UBXN10, PLA2G2C, MUL1, PINK1, MIR6084, DDOST, SH2D5, AL663074.1,
EIF4G3, USP48, CDC42, ENSG00000285752, KDM1A, TEX46, LUZP1, ASAP3, ID3, RPL11, ELOA, ELOA-AS1, LYPLA2, GALE, FUCA1, SRSF10, RCAN3AS, RSRP1, AL031432.3, RHCE, MACO1, SELENON, MTFR1L, AL020996.1, AUNIP,
AL033528.2, PAQR7, UBXN11, CD52, DHDDS, ENSG00000289452, ZDHHC18, TENT5B, SLC9A1, WDTC1, ENSG00000224311, GPR3, LOC105376892, AL445490.1, STX12, AL020997.2, PPP1R8, ENSG00000286433, RPA2, EYA3, ATP5IF1, ENSG00000290123, MED18, RCC1, SNHG3,
SNORA73A, TRNAU1AP, TAF12, ENSG00000229388, AL360012.1, RNU11, AL357500.1, MATN1-AS1, LINC01778, SERINC2, PEF1, ENSG00000235790, AC114488.3, AL354919.2, AL136115.1, KHDRBS1, KPNA6, TXLNA, MARCKSL1, AL109945.1, RBBP4, TSLIG1, NHSL3, FNDC5, RNF19B,
AK2, SMIM12, TMEM35B, ENSG00000284773, NCDN, KIAA0319L, PSMB2, C1orf216, CLSPN, AGO4, AGO3, ADPRS, TRAPPC3, MAP7D1, THRAP3, MNMIP1, LSM10, AL353604.1, ZC3H12A, LITATS1, MEAF6, SNIP1, CDCA8, MANEAL, YRDC,
MTF1, INPP5B, SF3A3, FHL3, RRAGC, RRAGC-DT, MYCBP, ENSG00000273637, AKIRIN1, PABPC4, PPIE, LOC130932201, CAP1, ZMPSTE24, ENSG00000259943, ZFP69, NFYC, ENSG00000272145, AC119677.1, AC093151.8, ENSG00000204060, HIVEP3, FOXJ3, PPIH, YBX1,
ENSG00000285728, P3H1, C1orf50, ENSG00000283580, ZNF691, ZNF691-DT, ENSG00000288955, SLC2A1, SLC2A1-DT, EBNA1BP2, CFAP57, MIR6733, ELOVL1, ENSG00000288772, MED8, SZT2, KDM4A, ENSG00000284989, ST3GAL3, ENSG00000236200, ATP6V0B, ENSG00000285649, B4GALT2, SLC6A9, LOC107984948,
DMAP1, RNU5D-1, KIF2C, RPS8, SNORD46, AL592166.1, SNORD55, PLK3, UROD, HECTD3, LINC01144, MMACHC, CCDC163, AKR1A1, NASP, ENSG00000289407, TMEM69, KLHL27, PIK3R3, POMGNT1, LURAP1, NSUN4, LINC00853, ENSG00000225506, TAL1,
STIL, CMPK1, FOXD2, ENSG00000290102, EPS15, KTI12, AL445685.1, ENSG00000285839, ZFYVE9, ZYG11A, CPT2, MAGOH, MAGOH-DT, TCEANC2, TMEM59, MRPL37, CYB5R5, TTC4, PCSK9, USP24, MIR4422HG, FGGY, HSD52, NFIA, TM2D1,
USP1, ATG4C, RNU7-123P, AK4, DNAJC6, ENSG00000290094, DNAI4, MIER1, ENSG00000289394, SERBP1, ANKRD13C, ANKRD13C-DT, ZRANB2, ZRANB2-DT, ACADM, ENSG00000230863, RABGGTB, SNORD45C, MIGA1, RNA5SP21, RPF1, SPATA1, GNG5, SYDE2, ZNHIT6,
HS2ST1, SELENOF, LOC100421468, LOC100421465, PKN2, GTF2B, GBP1, GBP1P1, LRRC8B, AL596214.1, LRRC8D, ENSG00000272931, ZNF326, ENSG00000228175, ENSG00000225446, LINC02609, AC091614.1, CDC7, TGFBR3, EVI5, RPL5, MTF2, FNBP1L, BCAR3, MIR760,
AL049796.1, GCLM, ALG14, RWDD3, RWDD3-DT, AGL, SLC35A3, AC118553.1, ENSG00000283761, SLC71A1, ENSG00000288826, TRMT13, SASS6, RTCA, ENSG00000224616, CDC14A, EXTL2, AC104506.1, DPH5, DPH5-DT, SLC25A24, AL359258.2, ENSG00000280186, EEIG2, STXBP3,
GPSM2, CLCC1, TMEM167B, TMEM167B-DT, AL356488.2, SCARNA2, SARS1, CELSR2, PSRC1, CYB561D1, AL450468.2, CSF1, AL160006.1, RBM15, RBM15-AS1, LAMTOR5, LAMTOR5-AS1, CD53, LRIF1, AL360270.3, CEPT1, DRAM2, WDR77, ATP5PB, RAP1A,
DDX20, LOC101928718, ST7L, CAPZA1, RHOC, PPM1J, ENSG00000261595, SLC16A1, ENSG00000226419, LRIG2, LRIG2-DT, PHTF1, RSBN1, AL137856.1, HIPK1, HIPK1-AS1, CSDE1, ENSG00000226973, VANGL1, SLC22A15, ATP1A1, CD58, TTF2, CD101-AS1, TRIM45,
MAN1A2, TENT5C, TENT5C-DT, WDR3, GDAP2, WARS2, WARS2-AS1, PHGDH, ZNF697, SEC22B, ENSG00000290121, RNVU1-2A, RNVU1-14, AC245014.3, POLR3C, RNF115, PEX11B, GNRHR2, LIX1L-AS1, RBM8A, ENSG00000280778, ENSG00000289565, LIX1L, POLR3GL, ANKRD34A,
LOC124904613, ENSG00000287978, ENSG00000230832, RNVU1-8, PRKAB2, ENSG00000180867, AC242426.2, FMO5, CHD1L, RNVU1-22, RNVU1-21, MIR5087, RNVU1-2, MIR6077, RNVU1-27, H2BC21, BOLA1, H2AC21, SF3B4, VPS45, ENSG00000285184, ANP32E, RNU2-17P, ENSG00000289041, PRPF3,
RPRD2, TARS2, ADAMTSL4, MIR4257, ENSG00000203804, ENSG00000289457, MCL1, LOC107985203, ENSA, LOC112268239, CTSS, SETDB1, CERS2, CDC42SE1, MLLT11, LYSMD1, ENSG00000163156, PIP5K1A, PSMD4, ZNF687, ZNF687-AS1, PI4KB, AL391069.3, POGZ, TUFT1,
AL365436.2, SNX27, THEM4, S100A11, ENSG00000238279, S100A1, S100A13, CHTOP, ENSG00000271853, AL162258.2, SNAPIN, DENND4B, ENSG00000289935, SLC39A1, AL358472.4, CREB3L4, AL358472.3, RPS27, UBAP2L, LTAP1, IL6R, IL6R-AS1, UBE2Q1, PMVK, AL451085.1,
PYGO2, ENSG00000271380, SHC1, CKS1B, FLAD1, ADAM15, EFNA4, EFNA4-EFNA3, DPM3, TRIM46, KRTCAP2, THBS3, MTX1, GBA1, ENTREP3, SCAMP3, RUSC1, RUSC1-AS1, MSTO1, AL353807.2, SSR2, LOC105371729, LAMTOR2, LMNA, MEX3A,
SLC25A44, TSACC, CCT3, MIR9-1, MIR9-1HG, MEF2D, NAXE, BCAN-AS2, NES, METTL25B, ISG20L2, NTRK1, LRRC71, ETV3, AIM2, DUSP23, TAGLN2, DCAF8, DCAF8-DT, PEX19, COPA, NCSTN, F11R, B4GALT3, NDUFS2,
TOMM40L, SDHC, ENSG00000289141, AL831711.1, UAP1, ENSG00000259788, NUF2, RGS5, LOC127814295, MGST3, ALDH9A1, ENSG00000215838, TMCO1, ENSG00000224358, UCK2, POGK, RCSD1, AL031733.2, TIPRL, SLC19A2, Z99572.1, SCYL3, KIFAP3, GORAB, GORAB-AS1,
METTL13, PIGC, SUCO, Z97198.1, PRDX6-AS1, PRDX6, KLHL20, DARS2, CENPL, RC3H1, RC3H1-DT, RABGAP1L, RABGAP1L-DT, ENSG00000231378, CACYBP, LOC105371622, COP1, ENSG00000236021, TOR3A, SOAT1, TOR1AIP1, AL353708.3, QSOX1, ENSG00000270711, IER5,
ENSG00000289589, GLUL, DHX9, ENSG00000287808, SMG7, SMG7-AS1, RGL1, ARPC5, TSEN15, SWT1, TRMT1L, IVNS1ABP, ENSG00000273004, GLRX2, ASPM, DDX59, DDX59-AS1, CAMSAP2, TMEM9, IPO9, IPO9-AS1, TIMM17A, RNPEP, PTPN7, ENSG00000228288,
AC098934.4, RABIF, TMEM183A, BTG2, BTG2-DT, ATP2B4, SNRPE, PPP1R15B, ENSG00000288934, PIK3C2B, RNA5SP75, RBBP5, DSTYK, TMCC2, RAB29, AC119673.1, RASSF5, DYRK3, DYRK3-AS1, MAPKAPK2, PFKFB2, YOD1, C4BPB, CR1L, CD46P1,
ENSG00000203709, UTP25, TRAF5, LINC00467, ENSG00000287033, ENSG00000288738, LPGAT1, LPGAT1-AS1, DTL, INTS7, PACC1, ENSG00000237980, NSL1, TATDN3, ENSG00000282718, RPS6KC1, RRP15, TGFB2, ENSG00000232480, EPRS1, BPNT1, RAB3GAP2, TAF1A, TAF1A-AS1, BROX,
AIDA, TP53BP2, ENSG00000288999, FBXO28, DEGS1, WDR26, LBR, SDE2, ENSG00000289341, H3-3A, ENSG00000272562, LINC01703, ACBD3, LIN9, PARP1, LOC124904530, PSEN2, ENSG00000288674, COQ8A, CTSBP1, CDC42BPA, LOC105373289, IBA57, IBA57-DT, LOC124904535,
TRIM11, AL139288.1, H2AC25, H2BC26, H2BC27P, CCSAP, URB2, TAF5L, PGBD5, LOC124904544, GNPAT, FSAF1, SPRTN, EXOC8, MAP10, COA6, COA6-AS1, AL160408.2, LINC01132, AL732292.2, RBM34, ENSG00000289114, B3GALNT2, ERO1B, EDARADD,
LGALS8, LGALS8-AS1, HEATR1, MTR, OPN3, CHML, AL133390.1, BECN2, SDCCAG8, CEP170, ENSG00000289439, ADSS2, COX20, BX323046.2, HNRNPU, BX323046.1, TFB2M, CNST, ZNF670-ZNF695, ZNF670, LINC02897, LOC100131465, ENSG00000235818, ZNF496, ZNF496-DT,
ENSG00000289728, SH3BP5L, MIR3124, ZNF692, ZNF692-DT, PGBD2, GTPBP4, AL359878.1, WDR37, PFKP, AL513303.1, ASB13, FBH1, ANKRD16, PFKFB3, SFMBT2, TAF3, USP6NL, USP6NL-AS1, DHTKD1, CDC123, NUDT5, OPTN, PHYH, SUV39H2,
ENSG00000272853, DCLRE1C, MEIG1, RPP38, RPP38-DT, MINDY3, RSU1, LOC105376435, TRDMT1, STAM, STAM-DT, NSUN6, ARL5B, MLLT10, ENSG00000279631, COMMD3, COMMD3-BMI1, AL158211.3, ARHGAP21, ENSG00000228667, PRTFDC1, ENSG00000285859, ENKUR, THNSL1, PDSS1,
SELENOOLP, ENSG00000279212, ABI1, ANKRD26, MASTL, YME1L1, RAB18, WAC, ENSG00000254635, BAMBI, SVIL-AS1, LOC105376473, MTPAP, ZNF438, AL359546.1, ARHGAP12, KIF5B, EPC1, EPC1-AS1, ENSG00000233825, ITGB1, ITGB1-DT, CREM, AL392046.1, ZNF248,
ENSG00000236514, ZNF25, ZNF25-DT, BMS1, CSGALNACT2, CSGALNACT2-DT, HNRNPF, SNORD3J, ENSG00000230555, ZNF487, ZNF32, AL137026.3, ZNF22-AS1, ZNF22, ERCC6, SGMS1, UBE2D1, TFAM, CCDC6, CDK1, JMJD1C, REEP3, HERC4, HNRNPH3, PBLD,
TET1, CCAR1, DDX50, DDX21, KIFBP, VPS26A, HK1, TACR2, AIFM2, PPA1, LRRC20, EIF4EBP2, SLC29A3, ENSG00000289592, ASCC1, ANAPC16, DDIT4, DDIT4-AS1, DNAJB12, MICU1, ECD, FAM149B1, MRPS16, ENSG00000227540, PPP3CB,
PPP3CB-AS1, BMS1P4-AGAP5, GLUD1P3, BMS1P4, ENSG00000290737, SEC24C, LOC124902453, POFUT4, ENSG00000279689, CHCHD1, ENSG00000288823, NDST2, ENSG00000272916, VCL, ADK, AP3M1, SAMD8, VDAC2, ZNF503-AS1, POLR3A, PPIF, ZCCHC24, ANXA11, MAT1A, TSPAN14,
AL844892.2, WAPL, WAPL-DT, MINPP1, MIR4678, ENSG00000286445, FAS, ACTA2, ENSG00000275693, FGFBP3, FGFBP3-AS1, BTAF1, IDE, KIF11, EXOC6, FRA10AC1, NOC3L, TCTN3, ENTPD1, CC2D2B, ENTPD1-AS1, ZNF518A, RNA5SP324, ARHGAP19, ARHGAP19-SLIT1,
FRAT1, MORN4, AVPI1, HPS1, HPS1-AS1, ENSG00000289758, GOT1, GOT1-DT, COX15, CUTC, ENSG00000285932, ERLIN1, OLMALINC, ENSG00000289301, NDUFB8, ENSG00000255339, HIF1AN, MRPL43, TWNK, LZTS2, POLL, DPCD, ARMH3, PPRC1, NOLC1,
NFKB2, FBXL15, C10orf95-AS1, C10orf95, SLC68A1, ACTR1A, BORCS7, ENSG00000270316, AL358790.1, CNNM2, LOC107984265, PCGF6, TAF5, NEURL1-AS1, STN1, SFR1, CFAP58, CFAP58-DT, MXI1, AL360182.2, SHOC2, BBIP1, GPAM, ZDHHC6, VTI1A,
ENSG00000233547, CCDC186, MIR2110, FHIP2A, SHTN1, AC023283.1, CACUL1, EIF3A, ENSG00000289126, TIAL1, BAG3, MCMBP, ATE1, ENSG00000226864, IKZF5, ACADSB, FAM53B, AL731577.2, ENSG00000289280, CTBP2, AL157888.1, BCCIP, UROS, MKI67, GLRX3,
PWWP2B, MTG1, CYP2E1, BET1L, RIC8A, MIR6743, SIRT3, PSMD13, ENSG00000289568, IFITM2, ENSG00000288681, IFITM1, IFITM3, AC136475.5, PTDSS2, LOC124906938, MIR210, MIR210HG, PHRF1, IRF7, TMEM80, CHID1, AP2A2, TOLLIP, TOLLIP-DT,
TSSC4, CDKN1C, PHLDA2, NAP1L4, ZNF195, AC127526.4, ART5, NUP98, PGAP2, RHOG, TRIM68, TRIM5, TRIM22, SMPD1, ARFIP2, TIMM10B, ENSG00000283977, RRP8, ILK, AC091564.2, TAF10, MRPL17, ZNF215, AC087280.2, WEE1,
ENSG00000289518, SBF2-AS1, ADM, AMPD3, RNF141, IRAG1-AS1, ZBED5, ZBED5-AS1, MICAL2, TEAD1, FAR1, ENSG00000254791, ENSG00000256206, PDE3B, PIK3C2A, HPS5, GTF2H1, TSG101, ENSG00000289499, UEVLD, SPTY2D1, TMEM86A, HTATIP2, CCDC34, KIF18A,
ARL14EP, ARL14EP-DT, ELP4, IMMP1L, WT1, EIF3M, TCP11L1, CSTF3, CSTF3-DT, LOC101929918, NAT10, ENSG00000220204, COMMD9, RAG1, TRAF6, ENSG00000280331, TTC17, AC087276.2, HSD17B12, ENSG00000254427, SLC35C1, CRY2, PEX16, PHF21A, CREB3L1,
ATG13, HARBI1, ZNF408, ARHGAP1, CKAP5, LRP4-AS1, ARFGAP2, DDB2, MADD, SLC39A13, SLC39A13-AS1, KBTBD4, NDUFS3, MTCH2, SSRP1, SLC43A3, TIMM10, ZDHHC5, MED19, TMX2, TMX2-CTNND1, SELENOH, ENSG00000254732, LPXN, ZFP91,
ENSG00000255073, ENSG00000289621, LINC02739, ENSG00000255139, OSBP, PATL1, MRPL16, TKFC, DDB1, TMEM138, CYB561A3, CPSF7, SDHAF2, ENSG00000256591, SYT7, TMEM258, FEN1, MIR611, FADS2, FADS1, MIR1908, RAB3IL1, INCENP, AP002793.1, ROM1,
EML3, B3GAT3, GANAB, INTS5, UBXN1, HNRNPUL2, HNRNPUL2-BSCL2, TTC9C, POLR2G, RNU2-2, SLC3A2, SNHG1, SNORD25, SNORD27, SNORD26, PLAAT3, ZFTA, SPINDOC, MARK2, MACROD1, STIP1, ENSG00000289486, FERMT3, TRPT1, NUDT22,
ESRRA, PRDX5, TRMT112, RPS6KA4, MAP4K2, ATG2A, PPP2R5B, CDCA5, ZFPL1, MRPL49, FAU, SYVN1, TIGD3, AP000944.1, NEAT1, ENSG00000278050, ENSG00000278144, ENSG00000275948, MIR612, ENSG00000289259, ENSG00000289883, ENSG00000290061, MALAT1, LTBP3, ZNRD2,
ENSG00000260233, FAM89B, ENSG00000290026, MAP3K11, PCNX3, RELA, RELA-DT, KAT5, AP5B1, CFL1, SART1, BANF1, EIF1AD, B4GAT1, B4GAT1-DT, AP001107.5, NPAS4, DPP3, ENSG00000255517, CTSF, RBM4, RBM4B, RCE1, PC, SYT12,
POLD4, AP003419.2, RAD9A, PPP1CA, RPS6KB2, TMEM134, AIP, CDK2AP2, ENSG00000289343, NDUFV1, NDUFV1-DT, UNC93B1, KMT5B, C11orf24, LOC105369363, PPP6R3, IGHMBP2, MRPL21, ENSG00000255606, LTO1, FADD, PPFIA1, ENSG00000289074, IL18BP, NUMA1,
LRRC51, LRTOMT, LAMTOR1, ENSG00000238048, ATG16L2, ENSG00000285693, FCHSD2, RAB6A, AP002770.1, C2CD3, PPME1, PGM2L1, AP001085.1, MIR548AL, POLD3, RNF169, OR2AT4, ENSG00000284722, ARRB1, RPS3, SNORD15A, SERPINH1, UVRAG, ENSG00000255507, EMSY,
EMSY-DT, TSKU, PAK1, AP003680.1, RSF1, AAMDC, INTS4, GAB2, TENM4-AS1, PRCP, DDIAS, PCF11, CCDC90B, ENSG00000255234, CREBZF, CTSC, LOC101929174, LINC02756, CEP295, MRE11, ANKRD49, PIWIL4, AMOTL1, FAM76B, CEP57,
MAML2, BIRC3, BIRC2, ENSG00000288833, TMEM123, TMEM123-DT, DCUN1D5, CASP1, CARD16, CWF19L2, ALKBH8, CUL5, AP003307.1, NPAT, ATM, POGLUT3, EXPH5, CFAP68, FDXACB1, ENSG00000258529, DIXDC1, TIMM8B, SDHD, ENSG00000255292, PTS,
AP003100.1, ZW10, USP28, LOC124902825, ENSG00000235910, SIK3, AP000936.1, PAFAH1B2, ENSG00000254678, CEP164, AP000892.1, UBE4A, ATP5MG, AP001267.1, ENSG00000285827, KMT2A, AP001267.2, DDX6, AP004609.3, BCL9L, RPS25, TRAPPC4, ENSG00000283704, SLC37A4, HYOU1,
HMBS, H2AX, DPAGT1, ENSG00000289124, NLRX1, MCAM, USP2-AS1, ENSG00000289553, OAF, ARHGEF12, SORL1, HSPA8, AP000926.2, SCN3B, ZNF202, ENSG00000290080, FYRD1, SPA17, SIAE, ESAM, ESAM-AS1, ROBO3, TMEM218, ENSG00000289631, STT3A,
ENSG00000149557, HYLS1, RPUSD4, SIRAL1, FOXRED1, SRPRA, TIRAP, DCPS, TIRAP-AS1, ETS1, MIR6090, PRDM10, PRDM10-DT, KDM5A, CCDC77, RAD52, ERC1, AC004803.1, ADIPOR2, DCP1B, FKBP4, ENSG00000256030, ITFG2-AS1, ITFG2, ENSG00000258325,
FOXM1, RHNO1, CRACR2A, ENSG00000283138, FERRY3, RAD51AP1, LTBR, NCAPD2, MRPL51, GAPDH, ENSG00000255966, NOP2, ING4, AC125494.1, ZNF384, ENSG00000289303, USP5, LRRC23, ENSG00000111671, RPL13P5, U47924.1, EMG1, PHB2, ENSG00000290146, C1R,
SLC2A14, ENSG00000290484, NECAP1, ENSG00000279865, RIMKLB, M6PR, LOC105369728, ENSG00000291107, GABARAPL1, LINC02366, BORCS5, LOH12CR2, DUSP16, ATF7IP, WBP11, C12orf60, PYROXD1, RECQL, GOLT1B, IRAG2, KRAS, AC087239.1, ENSG00000289928, MED21, KLHL42,
MANSC4, AC009511.2, IPO8, AC012673.1, CAPRIN2, LINC00941, AC010198.1, SINHCAF, FLJ13224, ETFBKMT, AMN1, AMN1-AS1, IFITM3P2, RESF1, ENSG00000255760, YARS2, AC087588.3, SYT10, ALG10, LINC02963, RPL7AP74, REDIC1, LINC01779, AC006197.2, GXYLT1,
TWF1, ENSG00000273015, ARID2, ENSG00000289229, SCAF11, SLC38A2, SLC38A2-AS1, SLC38A4-AS1, AMIGO2, PCED1B, RAPGEF3, SLC48A1, HDAC7, TMEM106C, ENSG00000279840, SENP1, PFKM, ASB8, CCDC184, ENSG00000269514, DRC2, RPL32P27, ARF3, ENSG00000272822, DHH-AS1,
TUBA1B, ENSG00000258017, TUBA1A, TROAP, SPATS2, MCRS1, TMBIM6, NCKAP5L, BCDIN3D-AS1, BCDIN3D, RACGAP1, SMARCD1, COX14, AC074032.1, LIMA1, LARP4, ATF1, TMT1A, ENSG00000289695, SLC11A2, LETMD1, TFCP2, DAZAP2, SMAGP, ATG101,
KRT18, KRT8, EIF4B, IGFBP6, CSAD, ZNF740, AAAS, SP1, MAP3K12, ATP5MC2, HOXC9, HOXC-AS2, HOXC4, ENSG00000273046, LOC100240735, CBX5, HNRNPA1, NFE2, MIR148B, ENSG00000289854, ZNF385A, AC079313.2, NCKAP1L, OR6C1, CD63,
ORMDL2, SARNP, PYM1, CDK2, PMEL, AC025162.1, RAB5B, IKZF4, AC034102.8, ERBB3, ZC3H10, ESYT1, AC034102.6, MYL6, MYL6B-AS1, SMARCC2, AC073896.4, RNF41, NABP2, CS, ENSG00000257303, PAN2, TIMELESS, SPRYD4, PTGES3,
NACA, AC026120.3, NEMP1, STAT6, SHMT2, AC137834.2, COXFA4L2, R3HDM2, R3HDM2-DT, LOC124902947, DDIT3, LOC128125814, DCTN2, PIP4K2C, OS9, MARCHF9, METTL1, EEF1AKMT3, ENSG00000257921, CTDSP2, GIHCG, ATP23, USP15, MIR6125, RXYLT1,
SRGAP1, KICS2, ENSG00000243024, XPOT, RASSF3, LLPH, LLPH-DT, TMBIM4, ENSG00000228144, HELB, CAND1, RAP1B, ENSG00000289173, NUP107, LOC100507250, MDM2, CPSF6, ENSG00000257818, CCT2, MIR3913-1, MIR3913-2, CNOT2, PRANCR, PTPRR, ATXN7L3B,
AC025257.1, CCNG2P1, KRR1, ENSG00000258077, NAP1L1, BBS10, OSBPL8, ENSG00000257526, E2F7, TMTC2, AC091214.1, ENSG00000139323, POC1B-GALNT4, ATP2B1, ATP2B1-AS1, EEA1, ENSG00000257512, UBE2N, SOCS2, SOCS2-AS1, CRADD, CEP83, CEP83-DT, VEZT, FGD6,
LTA4H, ENSG00000289949, CDK17, LINC02453, APAF1, IKBIP, ACTR6, SCYL2, DEPDC4, ARL1, CHPT1, AC010205.1, NUP37, PARPBP, AC026108.1, HSP90B1, TTC41P, MIR3652, UQCC6, TDG, ENSG00000288744, HCFC2, GLT8D2, NFYB, CHST11
